microRNA set: NOS2
Species: Gallus gallus
Database: miEAA, miRTarBase mature

microRNAs (1):
- gga-miR-2131-5p
